GO term: response to nutrient
Species: Xenopus tropicalis
Database: Gene Ontology annotations
Description: Any process that results in a change in state or activity of a cell or an organism (in terms of movement, secretion, enzyme production, gene expression, etc.) as a result of a nutrient stimulus.
Identifier: GO:0007584
Synonyms: response to nutrients
Parent terms: is a response to nutrient levels; is a response to chemical
Child terms with annotated genes: cellular response to nutrient (2); response to vitamin (3)
Aspect: biological process
Evidence codes: IBA biological aspect of ancestor

Genes annotated directly (1):
- bckdhb (branched chain keto acid dehydrogenase E1, beta polypeptide): involved in, IBA

Further genes annotated to more specific terms (4):
- postn (periostin, osteoblast specific factor)
- prmt1 (protein arginine methyltransferase 1)
- bglap2 (bone gamma-carboxyglutamate (gla) protein (osteocalcin) 2)
- bglap (bone gamma-carboxyglutamate protein)
